positive regulation of extrinsic apoptotic signaling pathway
Mus musculus, Gene Ontology annotations

Any process that activates or increases the frequency, rate or extent of extrinsic apoptotic signaling pathway.

Identifier: GO:2001238
Synonyms: positive regulation of extrinsic apoptotic signalling pathway
Parent terms: is a positive regulation of apoptotic signaling pathway; is a regulation of extrinsic apoptotic signaling pathway
Regulates: positively regulates extrinsic apoptotic signaling pathway
Child terms with annotated genes: positive regulation of extrinsic apoptotic signaling pathway via death domain receptors (14); positive regulation of extrinsic apoptotic signaling pathway in absence of ligand (15)
Aspect: biological process
Evidence codes: IBA biological aspect of ancestor; IDA direct assay; IEA electronic annotation; IGI genetic interaction; IMP mutant phenotype; ISO sequence orthology; ISS sequence or structural similarity

Genes annotated directly (24):
- Bcl10 (B cell leukemia/lymphoma 10): acts upstream of or within, IDA PMID:10753917 | involved in, ISS; IBA; IEA; ISO
- Bcl2l14 (BCL2 like 14): involved in, IBA; ISO
- Bid (BH3 interacting domain death agonist): involved in, IBA; IEA; ISO
- Casp8 (caspase 8): acts upstream of or within, IGI with Pidd1 PMID:16183742
- Fadd (Fas associated via death domain): acts upstream of or within, IGI with Cflar PMID:22675671; IGI with Ripk3 PMID:22675671 | involved in, IEA; ISO
- G0s2 (G0/G1 switch gene 2): involved in, ISS; IBA; IEA; ISO
- Gper1 (G protein-coupled estrogen receptor 1): involved in, ISS; ISO
- Gsdma3 (gasdermin A3): acts upstream of or within, IDA (positively regulates extrinsic apoptotic signaling pathway) PMID:22585037
- Hyal2 (hyaluronoglucosaminidase 2): acts upstream of or within, IDA PMID:19366691 | involved in, IMP PMID:19366691
- Itm2c (integral membrane protein 2C): involved in, IMP PMID:14592447
- Pdia3 (protein disulfide isomerase associated 3): acts upstream of or within, IMP (positively regulates extrinsic apoptotic signaling pathway) PMID:15858817
- Ptprc (protein tyrosine phosphatase receptor type C): acts upstream of or within, IMP (positively regulates extrinsic apoptotic signaling pathway) PMID:8666928
- Rbck1 (RanBP-type and C3HC4-type zinc finger containing 1): acts upstream of or within, IMP PMID:19136968
- Ripk1 (receptor (TNFRSF)-interacting serine-threonine kinase 1): acts upstream of or within, IGI with Tnf PMID:19498109 | involved in, IEA; ISO
- Runx3 (runt related transcription factor 3): acts upstream of or within, IMP PMID:11955451
- Sfrp1 (secreted frizzled-related protein 1): acts upstream of or within, IMP (positively regulates extrinsic apoptotic signaling pathway) PMID:14976225 | involved in, IEA
- Siglec1 (sialic acid binding Ig-like lectin 1, sialoadhesin): acts upstream of or within, IMP PMID:23408841
- Tlr4 (toll-like receptor 4): involved in, IGI with UniProtKB:P05067-PRO_0000000092 (occurs in neuron; occurs in microglial cell) PMID:20037584
- Tlr6 (toll-like receptor 6): involved in, IGI with UniProtKB:P05067-PRO_0000000092 (occurs in neuron; occurs in microglial cell) PMID:20037584
- Tnf (tumor necrosis factor): involved in, IBA; ISO
- Tnfrsf12a (tumor necrosis factor receptor superfamily, member 12a): involved in, IBA; IEA; ISO
- Tnfsf10 (tumor necrosis factor (ligand) superfamily, member 10): acts upstream of or within, IDA PMID:15632112 | involved in, IBA; IEA; ISO
- Tnfsf12 (tumor necrosis factor (ligand) superfamily, member 12): involved in, IEA
- Wwox (WW domain-containing oxidoreductase): involved in, IMP PMID:19366691

Genes annotated directly: involved in, IEA; ISO (8):
- Agtr2 (angiotensin II receptor, type 2)
- Cav1 (caveolin 1, caveolae protein)
- Dedd2 (death effector domain-containing DNA binding protein 2)
- Ltbr (lymphotoxin B receptor)
- Pak2 (p21 (RAC1) activated kinase 2)
- Pml (promyelocytic leukemia)
- Pycard (PYD and CARD domain containing)
- Traf2 (TNF receptor-associated factor 2)

Genes annotated directly: involved in, IBA (7):
Tnfsf15, Cd40lg, Tnfsf14, Fasl, Tnfsf11, Ltb, Lta

Genes annotated directly: involved in, ISO (4):
- Agt (angiotensinogen)
- App (amyloid beta precursor protein)
- Cyld (CYLD lysine 63 deubiquitinase)
- Wdr35 (WD repeat domain 35)

Further genes annotated to more specific terms (27):
- Atf3 (activating transcription factor 3)
- Bax (BCL2-associated X protein)
- Bmpr1b (bone morphogenetic protein receptor, type 1B)
- Ctnna1 (catenin alpha 1)
- Dapk3 (death-associated protein kinase 3)
- Faf1 (Fas-associated factor 1)
- Htra2 (HtrA serine peptidase 2)
- Inhba (inhibin beta-A)
- Jak3 (Janus kinase 3)
- Mal (myelin and lymphocyte protein, T cell differentiation protein)
- Nf1 (neurofibromin 1)
- Pea15a (proliferation and apoptosis adaptor protein 15A)
- Pmaip1 (phorbol-12-myristate-13-acetate-induced protein 1)
- Ppp1ca (protein phosphatase 1 catalytic subunit alpha)
- Ppp2r1a (protein phosphatase 2, regulatory subunit A, alpha)
- Ppp2r1b (protein phosphatase 2, regulatory subunit A, beta)
- Psen2 (presenilin 2)
- Ret (ret proto-oncogene)
- Skil (SKI-like proto-oncogene)
- Srpx (sushi-repeat-containing protein)
- Stk3 (serine/threonine kinase 3)
- Stk4 (serine/threonine kinase 4)
- Tgfb2 (transforming growth factor, beta 2)
- Thbs1 (thrombospondin 1)
- Trps1 (transcriptional repressor GATA binding 1)
- Unc5b (unc-5 netrin receptor B)
- Zswim2 (zinc finger SWIM-type containing 2)
